Factor: THAP11 (THAP domain containing 11) (part 4 of 5)
Species: Homo sapiens
Database: GTRD 20.06
Method: at least one ChIP-seq meta-cluster of the factor in the promoter, -1000 to +100 bp from the transcription start site

Bound genes, continued:
DENND4B, SH3D19, FANCM, FRMD8, RPAP1, STX1B, SSU72, RAB7A, CNOT9, KBTBD8, AC239800.2, DNAH17, RNU1-1, RAMAC, SPRYD4, FBXO46, EXOSC5, SP8, TCAIM, ALMS1, EMC9, CCDC85A, DPY19L3, GON4L, ENSG00000272772,
PSAT1, ITGB3BP, ATXN7, GEMIN8, AC073314.1, INPP4B, LAMTOR4, ZIC2, RGL2, NECAB2, RAP2B, PABIR3, POLK, ENSG00000224358, ZMIZ1, ENSG00000257512, NSD3, AL161938.1, BRD3OS, LOC107984851, WBP11, UBN2, LYRM4, MAOA, SORD2P,
CFAP298-TCP10L, RPP40, ENSG00000254635, PPL, HPX, ARHGEF18, NPLOC4, TMED3, BRCA1, ZNF75A, YJU2B, LOC730098, LRWD1, LSM7, ENSG00000282278, ENSG00000259699, AC005342.1, ENSG00000271380, ATP5ME, ID3, MRPL55, TMEM98, ENSG00000120341, PCCA, WRNIP1,
RAD54L, ZCWPW2, NAA40, DCTPP1, IRF2BP1, AL691403.2, FIGNL1, XRCC1, ENSG00000234279, MIR6821, RECQL5, ANKRD36, MYBBP1A, PRPF19, HINT1, TARS3, ENSG00000250049, ANKRD44, CCDC28A-AS1, UBR5, LINC01721, MIDEAS, PPHLN1, ARHGAP26, ENSG00000225173,
NPHS1, AC008403.3, H2AC17, SDSL, RTBDN, STARD3, LRRC58, CDCA2, ENSG00000259799, ENSG00000260170, ETHE1, RC3H1, ENSG00000258230, ZFHX2, MAP4K5, DUT, TOPORS, ALG9, ZNF496, PANX2, CDC25C, NCDN, AC087521.3, SAMD12, TTC41P,
DDX55, LOC124904154, DENR, TARS2, TCEANC2, USP27X, FAM117A, SLC60A1, MIR4309, ASH2L, TSNARE1, UPK2, RNVU1-27, MED9, MBL1P, ENSG00000258924, DYNC2H1, C16orf86, FRS2, MOV10L1, AC010761.6, TMEM44, HAL, ENSG00000196295, TTC4,
TGIF2, GRIN2C, GPN1, ENSG00000259164, MANEA-DT, KIAA1143, NOA1, DEGS1, CD320, ENSG00000258982, MGME1, PKD1, C2, SLC61A1, DISC1, MTX2, COLEC11, INTS5, AC078846.1, RBBP7, HLCS, HEATR5A, CCPG1, SLC22A4, TADA2A,
MAP2K3, CHST13, OTUB1, POLG-DT, ENSG00000204055, CUL7, NIFK-AS1, SNHG29, EFHD2, TAF3, ZBED8L, HDHD5-AS1, RDH12, GORASP2, ENSG00000272523, LSM11, ENSG00000261242, PTTG1, RPP14, JUP, FAU, ENSG00000214265, RASSF1, DESI2, ARL17A,
EIF1AD, ACTMAP, U2SURP, TMEM220, ANKEF1, RFX2, ATN1, ENSG00000188223, STARD6, ESS2, VILL, SNRPC, CTNND1, TBX1, PTRH2, UBXN2B, NFIB, FTH1, DNAJC13, NABP2, ZC3H7A, SACK1D, ATOSA, PRPF4, PPAT,
ZNF793-AS1, TMEM9B, CDH23, MND1, FBXO16, AGXT, AP001267.1, GTPBP8, RPL36A, BICD2, PHF20L1, ETV6, SERF2, ASPHD1, CLDN6, RFC1, RPL21, EFCAB5, LOC124905134, SLC9B1, ZNF563, MRPL30, SNORD121B, FRG1, PSMF1,
KIF3B, SLC35C1, NPC1L1, MTLN, ZSWIM6, TNFRSF11A, ENSG00000260285, JUN, LCK, NEU3, PIGG, FBXL3, EHHADH, CELSR1, TEDC1, EEIG2, ATPSCKMT, RNF11, RASL11A, GCAT, ZNF513, POC1A, EIF3H, TBC1D16, AKT1S1,
UICLM, ENSG00000270332, ZNF446, HMCES, PEX19, ENSG00000280671, SEC63, ZNF525, COX7C, ORAI3, FYRD1, ARSG, DEXI, HPN, FEZF1-AS1, LINC01293, CLSTN1, ENSG00000274322, TBC1D31, CTSH, PABPC4, MMADHC-DT, PEX1, RAB5B, ENSG00000273734,
ENSG00000249378, FAM135B, GLOD5, CYB561D1, DEDD, NELFA, ATP8A1, PIGC, ELAC1, VCPIP1, ACYP2, TOP1, IPO9, CLK1, ENSG00000272617, ENSG00000224032, CPSF4, LINC03065, ZRANB3, LAMTOR5, ENSG00000216523, RDH13, CCDC187, ATP5F1C, DYNC1I2,
MRPS18A, TUBGCP5, RBM3, SLC12A1, ENSG00000265342, CUEDC1, AQP7, SVIL, GNMT, AP001107.5, BRD7, PLA2G12A, ZNF426, NF1, TATDN1, ENSG00000272721, WDR83OS, ANKS3, DGAT2, U2SURP-AS1, GTF3C4, DBNL, AC132872.1, HPD, RNU7-160P,
TSPAN17, DRAM2, SNORD13, LOC101927344, TNFAIP2, LINC02331, AC007881.3, CDC42EP4, PACC1, RPL19, AC016722.3, ATOX1, LAMP2, NKAIN1, PUF60, ZNF814, STX18-AS1, AC244453.2, FXYD2, PAQR3, LINC02965, ENSG00000258591, RNU6-237P, GFPT1, ENSG00000263963,
SFT2D1, ZNF511-PRAP1, APOLD1, EXO5, RNF26, CAPN10, NORAD, SNORD24, DEPDC7, FLJ38576, RPS6KA5, ALG3, MRPL11, PATL1, MTAP, UFM1, TBX10, SUGCT, UCHL3, SMNDC1, TIA1, INAFM1, MFF-DT, HUS1, ARX,
KYAT1, AC078962.3, RPL23AP21, RBM26-AS1, CTNS, HNRNPUL2-BSCL2, BAHD1, TRMU, CATSPERG, ESRP2, ROBO1, GALNS, ENSG00000227540, WDR11, CIC, ANAPC5, ZNF580, CXCL8, H1-2, TAF1, CAMK1, MIER2, LTBP4, AC073389.1, RNF13,
HEMK2, SLC51A, DMTF1, LOC101927708, WDR20, ILK, ENSG00000258168, SUGT1-DT, NXN, CNPY3, ANXA2R, ZNHIT6, ZNF343, ENSG00000260927, TEX9, EMC8, WDR1, AC063962.1, METAP2, THNSL1, POLA2, GALNT11, UBB, PUS1, PGC,
HDHD5, VPS54, ENSG00000215483, CMC4, MPLKIP, RBAK, UQCRH, GREB1L, ZNF784, NME7, COPB2, RBBP9, SUDS3, LINC00680, DKC1, TROAP, FNTA, WDR31, USP53, CDK5R1, SRD5A3, ENPP3, NOS3, RNMT, LONP1,
MIEF2, MAP3K15, NPTN, APLP2, KDM5A, LINC02015, RPS18, KPNA2, ENSG00000230438, SMARCD3, PPP3CB-AS1, GPATCH2, TRMO, LOC100131496, RPH3AL, COPS2, TMEM120B, STRN, SLC67A2, IQGAP1, ZNF543, C8A, ENSG00000214189, BLVRA, MRPL32,
EIF4E, LZTS3, ELP2, UNC50, ENSG00000267282, BBS9, TAF6, CCS, CNP, ENSG00000260729, MTARC1, ENSG00000267002, MESD, FBXL8, RITA1, THG1L, ZNF232-AS1, PCK1, BCL6B, SH3KBP1, ADSS2, ZNF432, SNAPC4, ENSG00000253172, KDM4C,
TAF5L, IBA57, ENSG00000273596, VPS18, RPL13A, ZNF354B, MED11, ACACA, GJB1, EML3, ENSG00000197912, AC005288.1, CFAP74, ZNF79, GSX1, ENSG00000228274, SNX27, ZBBX, LOC124900275, GHRL, NDUFS2, CLN3, ENSG00000228956, UTRN, MRPS28,
ENSG00000180385, NUMA1, UBXN1, SH3TC1, STAR, WASF2, AIMP2, TMEM50B, AL023806.1, DNM2, SENP3, ZBED6, MEX3B, SH2D6, AC022400.4, ATP6AP2, SEPTIN7P13, CACYBP, AC005229.4, AL008718.2, ZNF852, RAB6A, FBLN1, NAA16, MAGOH-DT,
PIGBOS1, TTC16, MIMS1, AMZ2P1, MIR5091, WDR45B, FOXRED2, ZNF490, ACY3, HSF1, PPP2R5B, PPIL6, ZNF12, MTO1, LINC02980, ZNF605, LINC00612, RCN2, PINK1, LINC00485, PTPN11, NUP155, CLTC, PDK4, ENSG00000251445,
ENSG00000262879, IFT122, CDK5RAP1, CRYZL1, RNU4-1, ZNF497, PLEKHH1, EVA1A, ENSG00000272562, LINC00886, PDAP1, SMG5, DDX47, BTF3, TMBIM4, CYLD, ICAM4-AS1, PNKP, NCOA3, PLAA, ACBD7, SPC24, ENSG00000178636, GNPAT, NBR2,
PAAF1, STAM, PFDN2, SPRYD7, DHX35, LOC100289230, TM9SF4, AC064801.1, WDFY2, B4GAT1, SNHG19, FAM8A1, ENSG00000260714, MCM8-AS1, ANKRD34C-AS1, SGF29, ARHGAP44, ZNF75D, ENSG00000230731, ITGB2, TRIM46, ERH, PPP1R11, LOC105369728, PON3,
SH2D3C, TPP2, SDR39U1, RACGAP1, PRKCQ-AS1, LIPT1, SUGT1P4-STRA6LP-CCDC180, RBM4, EXOC1, LENG1, BCYRN1, TCTA, ATP5MG, MIR194-2HG, SLMAP, ENSG00000255513, MIR3181, AC010271.2, TOR4A, GATD1-DT, ATG16L1, COX6A1, NDRG4, ADIPOR1, DHRS1,
TATDN3, AKR1C1, OAZ1, STK25, CHP1, OTULIN, ENSG00000233396, KMT5C, REEP6, GRPEL1, DGKZ, PDCL, ABCG1, SKAP2, RPL12, ENSG00000225975, AL354861.3, ENSG00000259784, ENSG00000260498, AC127002.2, CYCS, SNAPC5, PARGP1, PARL, ENSG00000268400,
ENSG00000228323, PDIK1L, TSEN15, IMMT, YEATS4, IGSF23, TIMM13, ECT2, ENSG00000236617, CCDC59, FAM78B, CFAP95-DT, AL023803.3, LUC7L2, DYNC2LI1, ENSG00000272192, GCC2, COPE, ENSG00000181222, MYDGF, LSM2, ENSG00000267185, AMBP, ENSG00000214646, HROB,
TTC8, B4GALT3, PACRGL, WDR74, SP4, DNMT3B, ZNF749, CCDC148, ZNF793, IFFO1, ENSG00000269476, HOXB5, MTPN, HSPA1A, DOCK4, VLDLR-AS1, TSPAN4, ZFP36L1, EFHB, CASP6, PDCD11, FAM227B, PLG, AC092295.1, ENSG00000244167,
ENSG00000260874, AADAT, ZNF587, AK3, LONRF3, PRM3, FAM187A, TMEM8B, CPSF6, SMAD2, WWP2, EFCAB7, TMEM97, MLLT10, ZNF140, RUSC1-AS1, ZNF584, GPX4, DDX24, CARS1, GET1, UBAC2-AS1, BIVM, CASD1, AKAP1,
POLR1HASP, TSSK6, RPAP2, CYBA, CCDC91, NIFK, SIVA1, SMIM20, RAB11A, PPP3CC, NET1, ZNF271P, ALDH18A1, LITAF, VSIR, EIF4G3, TIMM21, IMPG1, NAA30, B3GLCT, ENSG00000267658, CNPPD1, ERAL1, H2BC17, POTEF,
HSPE1, TEAD1, NLRC5, MRPL39, CASP8AP2, ENSG00000262587, CCNH, SURF4, PDLIM1, AL117335.1, SP2, CCAR1, SEC24C, ABCA2, ATP6V1C1, MAPK11, RNVU1-2A, HSPA2-AS1, ST20, TP53I3, GOLPH3, EPHB4, MSX1, SEC22A, CASKIN2,
ARHGAP42, ENSG00000279253, UNC93B1, DUS2, TSR1, SLC26A11, MICB, BCRP3, AL133551.1, POLG, ZNF766, VCP, GGA1, AC090607.5, RARA, RPRD1A, LOC105372165, HDHD2, SAR1A, COPG1, UBQLN1, EI24, CNOT8, MZT2A, TLCD5,
NGRN, ZNF224, H2AC6, ENSG00000283224, ELF3, FH, LCMT1, TMCC1-DT, MAMDC2, CISD2, ZNF761, ZKSCAN5, SLC25A4, ATF5, SPOUT1, SLC15A4, FAM86C2P, ZNF547, PIERCE1, CENPT, ADGRL1, SYT7, RAB12, SAP30BP, CBX4,
E4F1, TMED2, TAF1A, TOP2A, MIR3661, CSTF2, VDAC3, BOK, NKRF, CPSF7, ABTB1, AZIN1, HELZ, LOXL3, ENSG00000283253, C11orf71, SMAP2, ENSG00000256164, WNT1, TMEM39B, ENSG00000196826, ENSG00000225969, AC139530.1, ZSCAN32, SAXO1,
ARL6IP4, CAMSAP2, DLC1, SYNE1, AC020558.1, SLC23A1, PRRG2, C2CD2L, AL139230.1, PROZ, GPATCH2L, CTDSP2, RANBP6, HIC1, PLEKHA8, ENSG00000230695, ST3GAL1, GEN1, TRIM25, YBX1, MRPS21, CEP162, ZBTB14, GTF2IRD1P1, STAG2,
AC011481.1, THRAP3, AC009961.1, ANKRD17, AC098934.4, ZRANB2-DT, TMEM203, ENSG00000226864, PLCH1, RBM5, FKBP1B, TAS1R1, ENSG00000282682, SEC61A1, CHCHD7, TMCO4, RPS6KB2, HLTF, AC025283.2, ZMAT2, TBC1D8-AS1, CNIH1, SMIM7, AC011462.2, UGDH,
SNTG1, NDOR1, ARL2, GPD1L, MT-TS1, COQ2, ENSG00000270775, ENSG00000246560, ARMC5, MRPS11, TEX48, KAT2A, CD68, CIPC, CCDC171, MAB21L4, DCAF12, GNL3, ANKRD17-DT, ZBTB49, HOXC5, SLC25A22, TRAP1, NDUFA2, TP53I13,
ORC5, ENSG00000273171, HGD, KCTD18, PLD1, STIP1, LSG1, ZSCAN29, HLCS-AS1, CA11, FAR2P3, DLGAP4-AS1, LINC01273, VWA7, ENSG00000197536, BMS1P1, ZNF827, FAM219B, TMEM109, CEP95, LRFN3, ZNF583, CISD3, MRPL4, MTF1,
FBXW2, BMP2K, PTGES3, CHML, TMEM167A, PHLDA1, TTC19, ENSG00000283245, TRIM52, NDUFV3, DPF1, KANSL1-AS1, BRSK1, ENSG00000257921, RABGGTB, TPM1, PIK3CA, MRPL13, SNX17, MRTO4, AIFM1, LRIG3, GTPBP4, AL450468.2, RN7SL736P,
EPHX2, ADGRF3, LINC02944, ENSG00000279988, PLEKHG4, FABP1, REXO4, AC025575.2, TMEM170B, EIPR1, ENSG00000226435, TRIT1, BRPF1, TOMM34, FBXO8, KCTD21-AS1, EIF4B, ST13, ZNF185, SOAT1, RBM6, MAPK3, ETV3, FAM114A2, ECE2,
IPO11, PIGW, ENSG00000230658, MROH8, THAP1, KAT14, VPS26C, CDYL, RNVU1-15, SCYL2, MYADM, SH2D3A, KCTD7, GTF2E1, S100A13, TMEM109-DT, ENSG00000228288, TIMM29, MIR4530, RTCA, TOMM20, RUMY1, DIXDC1, RAB4A, TMEM170A,
SRBD1, PROSER1, ACVR1, LMBRD2, THAP12, RABL2A, HIRA, AGL, IFRD1, ZMPSTE24, ASNSD1, ENSG00000264545, PGBD4, BUB1B, ORC3, ENSG00000254678, CNOT6, CTDP1-DT, ZNF17, FAM20A, FRMD3, ZNF280B, SCO1, SAR1B, ENSG00000226314,
ENSG00000270604, TBC1D9B, NASP, RHOT2, STN1, AFTPH, RAB3IL1, SEC13, FAM171A2, AC012306.2, AGBL5, ENSG00000233547, TET1, OSMR, KRAS, COA5, PRDM2, ENSG00000224916, CCDC174, DGAT2-DT, CRTC3-AS1, PCBD2, MYH9, RORA-AS1, CPNE8,
PRKD3, YY1, PTP4A2, PARD6B, SPPL2A, PPIA, STARD3NL, ENSG00000105889, ENSG00000249740, ENSG00000276991, TRMT1L, ENSG00000255790, ATP13A4, ENSG00000261553, C17orf113, PIK3R4, MAP2, MLEC, ENSG00000142539, ATMIN, CPEB4, AC001226.1, TNS2-AS1, C9orf78, TAOK1,
ATL3, GGCX, G3BP2, AUP1, NIT1, LRP10, LRP12, BLOC1S5, DYNLL2, ABCA15P, SSR2, SPRY1, AC009118.2, SEMA5B, AL445645.1, BAIAP2-DT, ENSG00000255339, MAML3, SEPTIN7P2, PCBP1, AKIRIN2, ZNFX1, ZFAND2A, TMEM237, CDRT15P3,
ZFYVE21, DOC2B, TMEM147, MBD3, BET1, ENSG00000267001, WDR46, TNRC6C, AP4M1, TMX2-CTNND1, GLYR1, SRA1, CARD8, GARS1, CSRNP2, DTX4, SYNDIG1L, AC005224.1, SEC61G, ZNF254, TTI2, GMDS-DT, EEF1G, CEP295, PPCDC,
FIRRM, RBIS, SCD, PIH1D1, ZNF334, SNX6, XPO1, PISD, SERINC4, MRPS22, ZNF776, COX5B, CRELD2, LRRC61, TREX1, NSUN7, LRRC47, OVGP1, AL355001.2, FBXL4, DHX58, EIF3K, VTRNA1-3, RGS9, DHX29,
MIR1293, ENSG00000251131, KRR1, HSP90B1, ENSG00000234350, LINC01909, FAM3C, GAMT, AKAP9, SNORD1C, TULP4, NCKAP5L, GIPC2, ZNF627, UBXN6, ZNF589, ENSG00000257830, WASL, ENSG00000130703, PCNX4, ABHD18, SERGEF, SARDH, P3H2, GINS2,
MTCYBP18, AC009309.1, C16orf95-DT, SUN3, RETREG3, MCM4, THADA, RUSF1, MDP1, ARMC10, C2orf42, ENSG00000228816, AL160291.1, RIPOR1, AHRR, QNG1, ENSG00000280367, LTO1, RMND5A, MTMR3, MTERF1, GASK1A, AL022157.1, UFC1, TRAM1,
CDADC1, ENSG00000280426, UTP15, SLC40A1, TMEM147-AS1, FPGT, IARS2, ZNF132, HNRNPR, CCDC71, RTEL1-TNFRSF6B, CHID1, RNVU1-3, CSKMT, AC004233.1, MRPL15, TMC7, DLD, LOC105374088, CFAP65, TBC1D15, GCC2-AS1, ENSG00000283580, ACTR3C, CMTM3,
CTXN2, F7, TVP23C, MIDN, DDB2, ATP5F1B, TRPV2, RBPMS-AS1, THAP7-AS1, ERP29, AP2M1, TEX14, KLHL12, ENSG00000264404, GLCCI1, PHIP, PDCD6IPP2, KPNA3, AC010654.1, LINS1, PPP1R12A, ZNF554, ZNF585A, RNF128, MT-TD,
SPATA6L, SMARCE1, ATG5, ENSG00000280017, NDUFC1, AKAP19, TMEM182, LOC107984948, ENSG00000272853, ENSG00000229498, DDHD1-DT, ZNF521, GAN, SMG1P5, LNCMB1, NSFL1C, COMT, AL663074.1, GNPDA2, ENSG00000279369, VTI1A, ZKSCAN2, HPF1, DECR2, CHUK,
ATP5F1E, TRIM24, PRC1, ENSG00000277524, RFT1, KCNAB2, TTC32, AC211476.2, ZNF202, PPT2-EGFL8, ENSG00000243243, LINC01101, RAP2C, PVT1, SNORA78, RNU4ATAC, ENSG00000229947, ABCC10, ENSG00000276470, SHTN1, PHF7, ENSG00000253445, NPR1, TOR2A, MSH2,
DHX34, ENSG00000214347, ZFY, GID4, INO80B, CWF19L1, RTN4R, PHRF1, MIR1538, MIR4449, SCTR-AS1, SLC26A6, ENSG00000278144, AC097532.2, ELOB, RAB30, PODXL2, ASXL1, EXOSC10, FARSB, RPL41, ENDOD1, ZNF19, RAG1, ENSG00000236773,
FHIT, ENSG00000229931, TMEM30A-DT, TTC28-AS1, TLE6, CNTRL, AP2B1, FBXO30, CCT6A, FAM161A, CGGBP1, FYCO1, USP37, ENSG00000237021, KICS2, ABCC11, STK32C, PCDH9, AL139246.4, CASZ1, NOL12, RPL37, MEF2D, LRRFIP2, CASP9,
SCRT1, INO80E, PRCP, ZNF485, HERPUD2-AS1, ENSG00000279488, MCM7, ZNF227, CASC11, FBXO34, SF3B4, PRRT1, SMIM26, LTBR, ZDHHC6, ENSG00000261215, FLAD1, MED7, TMEM150A, IZUMO4, CSRP1-AS1, RPA1, AC145207.7, LOC101927608, H4C12,
WWP1, MGMT, CSGALNACT2-DT, FAM168B, YAP1-DT, RUNDC3A, ZNF438, GXYLT2, FOXN3-AS1, ENSG00000245768, PIGU, EPHB3, ATP11B, ATP1A1-AS1, LOC124900192, ZNF587B, SORL1, RBM4B, ANAPC13, TDRD10, CPLANE2, FSD1, NUB1, ZC3H15, MT-TP,
ZNF576, KLHDC4, PPRC1, ENSG00000273184, ERMARD, PLEKHM1, CCNT1, NDUFAF5, RCN1, AMER1, MAGI2-AS3, ATAD1, ZNF138, RSAD1, ZNF878, MRFAP1L1, FUS, LGALS8, MT-TL1, CFAP70, AZGP1, DGLUCY, CLCC1, PARP9, GCGR,
RNF103-CHMP3, CCDC32, SULF2, TOM1, HNF1A, NFKBIZ, PAQR9, ENSG00000184220, NSUN6, APH1A, AC013546.1, FSCN1, CYP2AB1P, ENSG00000272556, TRIM62, PCSK9, TSR2, AP002433.1, SNAP47, STX16-NPEPL1, IQCK, NADK2, PIERCE2, MRPL57, PRKAG2,
DENND1A, SLC25A1, MED15, DDX11L5, ENSG00000270673, SGSH, MT-TW, LARS2, NARF, CAV1, TDRKH-AS1, BRPF3, VAT1L, ENPP7, VAPB, CTR9, LRRC37A5P, UPP2, OXA1L, RAB21, KHDRBS1, ENSG00000248925, PGP, BCAM, CEP20,
PAFAH1B3, MIR375, HEY2, TSPAN12, ZNF319, GPHA2, RETSAT, MIR3178, ZNF253, BAZ1B, GABPB1, TFEB, ATP6V1G2, ENSG00000215067, RBM38, TM9SF3, SUN2, TAF5, PSMD3, EPB41L5, USP12, ENSG00000280302, DCTN2, SUPT5H, BCAP31,
ENSG00000253720, AC093904.1, ANKRD6, C1QL4, HACL1, INTS9, ZNF607, AHCYL1, NDUFAF4, NOP16, BAG6, GLIS2, PRR5, AGBL5-AS1, H4C4, ENSG00000172014, SPATA20, MIR449C, PWP1, ABCB6, CDR2, PEX5, MTA2, RNF8, CYB561A3,
XPO6, RNF139-DT, ENSG00000232098, ENSG00000279859, CERS5, TIPE1, FIRRE, HDGFL2, CFAP58, MAST1, KXD1, DNAAF3, MRPS30, PXN-AS1, GREB1, EIF3M, ZNF3, AXIN2, ENSG00000274430, KCNIP2-AS1, GNB1L, FAM228B, BRAP, ANGPTL8, COPRS,
ARID3B, Z93930.3, KDM5B, MINDY1, MNAT1, SMARCC2, AC011491.3, C8orf44, ACOT13, MACROD1, PER2, ANKHD1-EIF4EBP3, FOXA1, DAPK1, QDPR, OTUD5, NOL10, TK2, RNU4-2, TDRD7, LOC124900193, GTPBP3, ENSG00000267321, DACT3-AS1, RN7SKP66,
PTK7, MTUS1, MRAS, GNAS, SLBP, MEST, SORBS3, AL807757.2, PIP4P1, MRPS31, BNIP2, STK10, H2AC14, RTL10, DAXX, ITIH2, C12orf43, ZNF767P, WDCP, ARPC3, VIPAS39, SLC25A35, GOLGA7B, LUC7L, EIF4A3,
ENSG00000272146, AC022154.1, SIRT5, NXT1, HSD17B4, CISH, PLPP5, ARL6IP6, HSD52, SH3BP5L, PLS1, RN7SL3, ACSS2, HSD11B1L, ATP5MF-PTCD1, ZNF222, GTSE1, MAMSTR, ENSG00000264538, CXCL12, RELT, SBF2-AS1, ZIM2-AS1, FASTKD5, DGCR2,
CLK3, CDC27, ENSG00000280151, VEGFA, FOXJ3, SLC25A14, ALG14, RMP24, RNY3, PSMB5, ZBTB7A, RPGR, FBRS, FA2H, PSD3, HSPA2, ZNF669, EIF2A, H3C4, AC245014.1, MYL12-AS1, NIPBL, AC008738.1, THAP9, AL358115.1,
BBS1, ZNRD2, POMT1, KNTC1, AHCYL2, EPCIP-AS1, HTR3A, USH2A, VRTN, FHIP1A, AL354813.1, ENSG00000232546, MT-ND1, ARL8B, GRAMD1A, SLC22A3, MAGT1, INSR, AL139120.1, ZNF189, KBTBD6, IGLVV-66, MT-TA, SYF2, TRIM15,
NOXA1, FABP5P3, DPH1, RN7SL832P, ENSG00000226677, SMAD3-AS1, VPS33B-DT, PRDM16, FAM131A, ENSG00000271040, CCNP, MT-RNR1, HECTD1, ENSG00000105793, TMEM250, TXNRD1, ARFRP1, AL627230.4, SERINC3, SUOX, ENSG00000283528, LZTS2, SCRN3, UCKL1, RECQL,
ENSG00000271853, DDX25, NEK1, AC100778.3, DHX30, CUTC, CLDND1, DDHD2, RNU6ATAC, AP1AR, ENSG00000258881, CHCHD4, NAPA, ATP6V0D1-DT, ZNF569, RAB24, TBC1D2, UQCC3, DPP8, AADACP1, AC128709.1, NUP35, AC004069.1, COLCA1, STARD10,
RSPH3, PRDM11, UTP6, KAT8, PIK3C3, FUOM, ABHD14B, ALG10, ENSG00000275646, FYTTD1, ZSWIM4, FUT9, ZNF8-ERVK3-1, COX5A, CLDN16, LINC01116, MIR4521, ENSG00000253865, MEMO1, POLR2G, GPATCH11, SGCB, NEUROD4, AC021016.3, POLR2I,
SNHG32, SETBP1, AKR1B1, GINS3, ENSG00000274922, STAM-DT, DOCK6, FGF14-AS2, DDX49, ZNF573, FOXN2, SGMS1, ENSG00000266973, ZNF556, ZNF358, IPPK, SERPINF2, TLE1, SNRNP27, VPS35L, SEMA4B, SPG21, SMC1A, VPS25, ENSG00000212127,
AC100835.1, MIR4522, ALOX12B, SNX18, REPS1, MAGOH, PFDN1, SLC4A2, VPS45, RPL32P27, GABARAPL1, ENSG00000275945, LRRC14, CHRNB1, MORF4L1, TCHP, ZNF491, RPUSD1, PIKFYVE, RTN4IP1, MYO5B, DEF8, ZNF277, MON1A, TNFRSF12A,
DIP2C, ZNF524, ENSG00000261485, RALGPS1, C19orf12, SRRM1, LENG9, ZNF296, SMIM2-AS1, POLR3C, CNDP2, PMS2P3, DDX10, ENSG00000260669, ST6GALNAC2, TIMM50, KMT2B, SNORD54, RAD51AP1, MYH9-DT, ENSG00000268889, ARNT, MED20, NME1-NME2, AC074327.1,
SAAL1, TRAPPC12, ADGRL2, PRR3, ENSG00000275121, UBE2L6, ATXN10, FBXL9P, ENSG00000267120, VARS1, WFDC3, CYP1B1-AS1, ZRANB2, AL691432.2, PSENEN, SOCS1, ENSG00000256206, AC006213.2, ZNF511, AC137579.1, IQCC, RABL3, CSE1L-DT, HDDC3, USP19,
RPUSD2, STAG1-DT, FRS3, NUDT12, KRTCAP2, ZNF229, HINFP, H2BC4, PIGQ, TPD52L2, PEX26, MAPK8, TPK1, NDUFA11, RNF115, AL356652.1, KRABD3, SLC52A2, BLM, NONO, DHFR2, ZSCAN22, TRA2B, DDX1, PSORS1C1,
MIR3912, RN7SL160P, MRRF, TEF, UBE2D4, ZNF703, ZNF575, OVCA2, SLC2A1, EIF2B4, FRG1HP, RNF181, PSMC3, ADAP2, TYW2, ANKRD31, UGT2B4, GTF2F1, ENSG00000275198, AFF1, SP1, C2orf69, TRIM65, ENSG00000250362, SCUBE1,
CIT, PRPSAP2, ZNF251, MTR, ENSG00000271430, BAX, SLC25A36, ENSG00000215154, PHACTR4, ENSG00000279901, JADE1, TMEM184A, TXLNG, PPA1, FAM117B, ZNF512, C4orf46, ENSG00000259943, HTATSF1, PPP2R1B, ERCC6L2, MT-TC, MANF, CHST6, PELI1,
DRD3, EXOC4, CCDC157, TMEM160, PSIP1, ENSG00000264289, DDX52, TOMM5, H3C5P, ZNF304, AGRN, CEP63, MKNK1, PRELID3A, VTA1, CCDC106, CCDC121, LACTBL1, IPMK, ENSG00000235214, ZNF180, HP, FTSJ3, CABLES2, CREBZF,
E2F2, MTMR14, RACK1, VCF2, XRCC2, TMEM120A, ZDHHC1, RBSN, NIBAN3, PPP1CA, DCTD, CUL2, RBM48, CD37, HSD17B7, AL365436.2, MRPL48, RHOB, ZNF649-AS1, BBS7-DT, GCDH, SLC39A1, NXPE3, SNX14, MAPK6-DT,
AIDA, ZNF510, PNRC2, MZT1, KCNH5, CNPY2, NKX6-3, TMEM127, HNF1A-AS1, VAPA, LOC124904795, ARMC9, ZNF286B, PROCA1, RPP30, ENSG00000275406, RPL29, SEPTIN7P1, DHX36, ZC3H3, SLC35A1, RABGGTA, PDCD2, ECI2-DT, CSRNP1,
LOX, ZBTB21, SERTAD3-AS1, ENSG00000278050, SNHG7, MRPL17, CRYZ, PTGES3L-AARSD1, COMMD10, RPL27A, ZNF444, THAP8, SORCS2, TUBB, TPI1P2, ZNF396, ENSG00000251682, LSM14B, RNY4P10, ENSG00000233780, TRPT1, CTSV, KANK1, PIN1-DT, CHN2,
JTB-DT, PEX10, ZFAND5, ASIC3, ATP11A, ELOVL2, TMEM144, AVPI1, SNX1, CIDECP1, RAB22A, MC5R, PITPNC1, SNORA24, LOC124902280, ENSG00000260352, UBTD1, AC012366.1, FGF9, ATXN7L3, GFOD2, SLC2A4, INTS7, BNIP3L, CIZ1,
GLO1, FBXO22, ITFG2, POLN, HDAC5, THOC3, ENTPD6, AGFG1, SMAD3, GTF2E2, AFG2B, HS1BP3, IL5RA, SLC4A1AP, CEBPB-AS1, SBDS, PBX1, GLT8D2, CETN3, CCDC92, LOC107986277, CSRP1, METTL16, WDR13, FBXL15,
TXNRD3, PLRG1, LOC105377261, NAMPT-AS1, CLDN14, ENSG00000279446, C6orf62, ENSG00000230955, DNAI4, CHCHD5, FAM216A, CLCN3, WDR73, DDX23, FAAH, FAM220A, CTU1, SDE2, OTUD6B-AS1, PRKDC, IFT74, U91324.1, ENSG00000262633, USP47, ENSG00000230021,
INVS, ENSG00000264772, P2RX5, ENSG00000256646, PSMD1, HEXIM1, ENSG00000267446, PWWP2A, GPR137, PATL1-DT, MDM4, LYSMD2, IRGQ, ENSG00000238290, RANGAP1, ZNF782, ILKAP, BAG4, ZNF397, TBCCD1, SUPV3L1, AL021878.2, SDAD1P1, PRPF38B, NUCLEOLIN,
SEPTIN10, TMEM222, TFRC, AP1S1, COL4A3, BCAT1, MIF4GD, SESN1, ZNF528-AS1, BLOC1S1, TSEN54, ZFP2, GPS2, ENSG00000245281, LRATD2, DNAH2, HMGN1, TOR1B, E2F3, BDNF-AS, ABCB8, RAB40B, FTX, MELTF-AS1, NBPF1,
BRIX1, DNAI7, ALDH1L1, ENSG00000237126, UBE2D2, PSMB10, ZNF850-DT, ILRUN, ZNF562, GMDS, FGFR1, TAF1A-AS1, PLEKHG2, PRSS27, SPDL1, CORO1C, MYRIP, AP003119.3, SAFB2, ENY2, NBN, DPH5-DT, BUB3, RAB5IF, ENSG00000224157,
U2AF2, THBS4, VPS37D, SRCAP, EIF2B3, SNHG1, HFM1, CHIT1, ZNF211, ENSG00000237601, ACIN1, ZNF816, AC079305.1, CCDC192, THOC5, EOLA1-DT, MTURN, CFAP58-DT, ENSG00000230647, NINJ1, CCP110, PKMYT1, CDON, DNAAF4, PDXP,
TIAL1, GATB, TSN, ACVR2B-AS1, BEND3, NFYA, ENSG00000267173, WHAMM, EIF6, KLHL28, THTPA, AC135178.4, IVD, NUDT6, ENSG00000124224, ENSG00000259132, EXO1, VAMP4, TBCD, LPCAT4, ANKRD49, XPOT, MCPH1, SNW1, MTNAP1,
MAD2L1BP, TTLL5, CFAP95, MIA2, TM9SF2, ASIC1, CFAP184, FAM217B, EPC1, SLC66A1, ENSG00000133961, UQCC2, APOH, DMTF1-AS1, CRYBG1, CPD, BNIP3, KSR1, NUDCD3, MT-CO1, EGR2, CSNK1A1, CDKN2AIP, LSS, CCND3,
EXOC3L1, ENSG00000251357, ZNF25, BTK, VMP1, PHF11, SCAP, ENSG00000266955, SMIM19, BLTP1, RAB11B, SUGT1, PEX6, CHD1L, WDFY1, CD300A, SLC44A1, CCDC92B, SLC25A26, RNY1, ZNF264, NAF1, ENSG00000273249, UBE2Z, ENSG00000258325,
RRBP1, AL161772.1, SYNM, KYAT3, NDUFA8, ABHD6, ENSG00000227492, PTGR2, NOP58, VRK1, GARRE1, MYBPC1, ENTPD8, NUP214, HELLS, NDUFA9, TAF8, FILIP1L, TANK, TNFSF4, MNX1, ENSG00000231988, RNU5B-1, ENSG00000223653, INTS11,
ENSG00000260081, CDKL3, FRG1-DT, H4C11, PNISR, HEATR5A-DT, PRP4K, AC010997.3, IL7, IRF2-DT, JPX, POM121, H3C10, LOC101927822, TRAPPC9, AFG3L2, MCOLN1, AL138831.2, ZMYM4, MIR762HG, DCAF13, ZNF410, CAMTA1, TMEM254, HYKK,
CNST, ENSG00000238045, GPAA1, SPEF1, CEP128, ZFP82, ABCF3, MIRLET7I, KIFAP3, COQ10A, LSP1, WARS2, CLIP2, CDC14B, AFMID, RBM28, ARF6, TAPBPL, AP003068.1, NIP7, ENSG00000215838, GABPA, CCZ1, UQCRQ, ENSG00000253428,
DENND6A, IFT80, NUDCD2, IFRD2, ING2, ENSG00000202360, MGST1, POLR3A, LIAT1, KCTD5, DIAPH1, ZSWIM9, SERTAD3, ZNF692-DT, FBXO25, COG7, MED14, ZNHIT1, ENSG00000258101, WASF1, SHQ1, FAAP100, ENSG00000260608, NELFCD, ANKRD40,
PTPRS, TRMT44, ARRDC3-AS1, CLOCK, PRIM1, KDM6A, ERF, LOC100505942, DNAJC24, R3HCC1, ENSG00000235354, POLR3G, ADCY9, STOML2, CSNK2A2, CCN1, NSUN2, TMEM258, CALD1, MAEA, KLHL27, ZNF160, MIR4637, YIF1B, AGPS,
AGK, SLC35A3, PIGO-AS1, MOB1B, ADCK5, HPS3, GALM, NUP85, ZBTB35, PRIM2, ENSG00000269026, PRH1-PRR4, TSPYL2, FAAP24, SEPTIN7P9, URM1, OBSL1, SLC60A2-DT, LOC124901355, TMEM128, ENSG00000255198, PRLHR, MRFAP1L2, ZNF337-AS1, ZBED5,
ZNF143, CNOT12, MIR4512, AC026770.1, SNHG10, IRAK1BP1, YIPF2, AC069213.1, OXSM, TRAPPC2L, PICALM, DMXL1, LRCH4, H2BC15, USB1, RYK, BMPR1A, POLR2J4, MAPK13, ENSG00000261423, SNORD26, TEN1-CDK3, ATP2C1, VCF1, MAP7-AS1,
DNAAF1, SRP54, AC017083.1, TCN2, PARAIL, STEAP2-AS1, SMARCA5, ASPSCR1, ZNF225-AS1, MGA, CORO2A, ENSG00000283189, ENSG00000259984, ENSG00000226048, OSBPL9, HMMR, UQCC4, ATG14, PSMD9, DMAC2, LEO1, TMX3, NDUFS4, LINC03100, COX4I1,
ANO8, EIF5A2, PGD, TAB1, WARS2-AS1, ATAD5, RCOR2, USP35, FBF1, TNFRSF10A-DT, EOLA2-DT, ZBTB26, MYO19, PNKD, SNORD12C, ZNF382, PICK1, COPS5, CEP135, DTYMK, UTP23, ZMYND10, AC245052.1, TSPYL4, GGNBP2,
CDK11B, ZFYVE16, NANP, ZNF8, ENSG00000279742, TMEM53, TRIM59, CLN8, SKIC8, SLC35B3, C4orf36, SPRED1, SYNGR2, RPL23AP79, MIDEAS-AS1, CARMIL2P1, LOC101929270, AC018653.1, F12, PCGF3-AS1, ENSG00000188002, STMN3, FEM1A, APPBP2, HSPA14
